True hermaphroditism
Homo sapiens, Human Phenotype Ontology gene annotations

The presence of both ovarian and testicular tissues either in the same or in opposite gonads. Affected persons have ambiguous genitalia and may have 46,XX or 46,XY karyotypes or 46,XX/XY mosaicism.

Identifier: HP:0010459
Synonyms: Testicular and ovarian tissue present
Parent terms: is a Ambiguous genitalia

Genes with this phenotype in their diseases (21):
- CSPP1 (centrosome and spindle pole associated protein 1): Meckel syndrome (ORPHA:564, occasional)
- TCTN1 (tectonic family member 1): Meckel syndrome (ORPHA:564, occasional)
- TMEM67 (transmembrane protein 67): Meckel syndrome (ORPHA:564, occasional)
- RPGRIP1L (RPGRIP1 like): Meckel syndrome (ORPHA:564, occasional)
- TCTN3 (tectonic family member 3): Meckel syndrome (ORPHA:564, occasional)
- TCTN2 (tectonic family member 2): Meckel syndrome (ORPHA:564, occasional)
- WT1 (WT1 transcription factor): Denys-Drash syndrome (OMIM:194080)
- NR5A1 (nuclear receptor subfamily 5 group A member 1): 46,XX ovotesticular difference of sex development (ORPHA:2138, very frequent)
- SOX9 (SRY-box transcription factor 9): 46,XX ovotesticular difference of sex development (ORPHA:2138, very frequent); 46,XX sex reversal 2 (OMIM:278850)
- TMEM231 (transmembrane protein 231): Meckel syndrome (ORPHA:564, occasional)
- CC2D2A (coiled-coil and C2 domain containing 2A): Meckel syndrome (ORPHA:564, occasional)
- B9D2 (B9 domain containing 2): Meckel syndrome (ORPHA:564, occasional)
- B9D1 (B9 domain containing 1): Meckel syndrome (ORPHA:564, occasional)
- MKS1 (MKS transition zone complex subunit 1): Meckel syndrome (ORPHA:564, occasional)
- TMEM107 (transmembrane protein 107): Meckel syndrome (ORPHA:564, occasional)
- CEP290 (centrosomal protein 290): Meckel syndrome (ORPHA:564, occasional)
- TMEM237 (transmembrane protein 237): Meckel syndrome (ORPHA:564, occasional)
- RPGRIP1 (RPGR interacting protein 1): Meckel syndrome (ORPHA:564, occasional)
- TMEM216 (transmembrane protein 216): Meckel syndrome (ORPHA:564, occasional)
- SRY (sex determining region Y): 46,XX ovotesticular difference of sex development (ORPHA:2138, very frequent); 46,XX sex reversal 1 (OMIM:400045)
- TXNDC15 (thioredoxin domain containing 15): Meckel syndrome (ORPHA:564, occasional)
